cerebellar molecular layer formation (GO:0021688)
Mus musculus, miEAA, GO Annotations indirect mature

microRNAs (6):
mmu-miR-34a-3p, mmu-miR-26a-5p, mmu-miR-34a-5p, mmu-miR-124-5p, mmu-miR-1929-5p, mmu-miR-1958
